# negative regulation of interleukin-2 production

Organism: Xenopus laevis
Source: Gene Ontology annotations
Aspect: biological process
Evidence codes: IEA electronic annotation

Any process that stops, prevents, or reduces the frequency, rate, or extent of interleukin-2 production.

Genes annotated directly (1):
- vsig4.L (V-set and immunoglobulin domain containing 4 L homeolog): acts upstream of or within, IEA

Identifier: GO:0032703
Synonyms: down regulation of interleukin-2 production; down-regulation of interleukin-2 production; downregulation of interleukin-2 production; negative regulation of IL-2 production
Parent terms: is a negative regulation of cytokine production; is a regulation of interleukin-2 production
Regulates: negatively regulates interleukin-2 production
